# X-linked juvenile retinoschisis 1

Organism: Danio rerio
Source: Alliance of Genome Resources disease annotations
Evidence codes: IEA electronic annotation

A retinoschisis characterized by schisis (splitting) of the neural retina leading to reduced visual acuity in males due that has material basis in the RS1 gene on chromosome Xp22.

Associated genes (2):
- rs1a (retinoschisin 1a): implicated via orthology, IEA based on RS1 (Hsa), Rs1 (Mmu)
- rs1b (retinoschisin 1b): implicated via orthology, IEA based on RS1 (Hsa), Rs1 (Mmu)

Identifier: DOID:0060763
Synonyms: congenital X-linked retinoschisis; juvenile retinoschisis, X chromosome-linked; RS1; X-linked juvenile retinoschisis; X-linked retinoschisis; XLRS
Parent terms: is a X-linked recessive disease; is a retinoschisis
